Organism: Homo sapiens
Source: DisGeNET, all sources
Class: Sign or Symptom

Score 0.1 to 0.3 (10):
- ACVRL1 (activin A receptor like type 1)
- ATRX (ATRX chromatin remodeler)
- DAXX (death domain associated protein)
- ENG (endoglin)
- GP1BA (glycoprotein Ib platelet subunit alpha)
- GP1BB (glycoprotein Ib platelet subunit beta)
- GP9 (glycoprotein IX platelet)
- WAS (WASP actin nucleation promoting factor)
- WIPF1 (WAS/WASL interacting protein family member 1)
- MMADHC (metabolism of cobalamin associated D)

Score below 0.1, mostly text-mined (4):
F2, ALB, CRP, GPT

Disease: Hematemesis
UMLS: C0018926
